melanin-concentrating hormone activity
Xenopus laevis, Gene Ontology annotations

The action characteristic of melanin-concentrating hormone, a cyclic peptide hormone that, upon receptor binding, induces melanin aggregation in melanocytes, and is also involved in regulating food intake and energy balance in mammals.

Identifier: GO:0030354
Parent terms: is a hormone activity
Aspect: molecular function
Evidence codes: IEA electronic annotation

Genes annotated directly (1):
- pmch.S (pro-melanin concentrating hormone S homeolog): enables, IEA
